1-alpha,25-dihydroxyvitamin D3 24-hydroxylase activity (GO:0030342)
Rattus norvegicus, miEAA, GO Annotations indirect mature

microRNAs (1):
rno-miR-125b-5p
